# Periodic paralysis

Organism: Homo sapiens
Source: Human Phenotype Ontology gene annotations

Episodes of muscle weakness.

Genes with this phenotype in their diseases (7):
- ABCB6 (ATP binding cassette subfamily B member 6 (LAN blood group)): familial pseudohyperkalemia (OMIM:609153)
- CACNA1S (calcium voltage-gated channel subunit alpha1 S): hypokalemic periodic paralysis, type 1 (OMIM:170400, 1/1); Thyrotoxic Periodic Paralysis (OMIM:188580)
- FAH (fumarylacetoacetate hydrolase): tyrosinemia type I (OMIM:276700)
- KCNJ18 (potassium inwardly rectifying channel subfamily J member 18): thyrotoxic periodic paralysis, susceptibility to, 2 (OMIM:613239, 8/8)
- KCNJ2 (potassium inwardly rectifying channel subfamily J member 2): Andersen-Tawil syndrome (OMIM:170390, 2/2); Andersen-Tawil syndrome (ORPHA:37553, obligate)
- KCNJ5 (potassium inwardly rectifying channel subfamily J member 5): Andersen-Tawil syndrome (ORPHA:37553, obligate)
- SCN4A (sodium voltage-gated channel alpha subunit 4): hypokalemic periodic paralysis, type 2 (OMIM:613345, 1/1); paramyotonia congenita of Von Eulenburg (OMIM:168300, 1/1); congenital myasthenic syndrome 16 (OMIM:614198, 2/2); 1 more

Further genes annotated to more specific terms (4):
KCNE3 CDH23 GABRA3 CA2

Identifier: HP:0003768
Synonyms: Episodic paralysis
Parent terms: is a Paralysis
Child terms with annotated genes: Periodic hyperkalemic paralysis (3); Periodic hypokalemic paresis (9)
